Organism: Homo sapiens
Source: miEAA, miRTarBase mature

microRNAs (34):
- hsa-miR-4699-3p
- hsa-miR-2467-5p
- hsa-miR-424-5p
- hsa-miR-643
- hsa-miR-875-3p
- hsa-miR-4782-5p
- hsa-miR-6838-5p
- hsa-miR-6856-5p
- hsa-miR-195-5p
- hsa-miR-1248
- hsa-miR-6128
- hsa-miR-103a-3p
- hsa-miR-16-5p
- hsa-miR-107
- hsa-miR-1299
- hsa-miR-15a-5p
- hsa-miR-516b-5p
- hsa-miR-24-3p
- hsa-miR-3919
- hsa-miR-6758-5p
- hsa-miR-10a-3p
- hsa-miR-568
- hsa-miR-4756-3p
- hsa-miR-183-5p
- hsa-miR-6792-5p
- hsa-miR-5706
- hsa-miR-590-3p
- hsa-miR-15b-5p
- hsa-miR-888-5p
- hsa-miR-1-3p
- hsa-miR-95-5p
- hsa-miR-5583-3p
- hsa-miR-124-3p
- hsa-miR-497-5p

microRNA set: B3GNT2
